Organism: Homo sapiens
Source: Harmonizome dataset GO Biological Process Annotations 2023
Set type: biological process
Association: gene-biological process associations from curated gene annotations
Measurement: association by literature curation

Genes (7):
FGF2 FOXE3 SPRED1 SPRED2 SPRED3 SPRY1 SPRY2

Gene list: regulation of lens fiber cell differentiation
Link: http://amigo.geneontology.org/amigo/term/GO_1902746
